Organism: Homo sapiens
Source: miEAA, miRPathDB GO Biological process mature

microRNAs (2):
- hsa-miR-29c-3p
- hsa-miR-4720-3p

microRNA set: positive regulation of monocyte differentiation
